Bronchial Hyperreactivity
Homo sapiens, Enrichr library DisGeNET

Set type: genes associated with a disease
Resource: https://www.disgenet.org

Genes (77):
- ADAM33 (ADAM metallopeptidase domain 33)
- ADAMTS12 (ADAM metallopeptidase with thrombospondin type 1 motif 12)
- ADRB2 (adrenoceptor beta 2)
- AREG (amphiregulin)
- CALCA (calcitonin related polypeptide alpha)
- CASP10 (caspase 10)
- CASP8 (caspase 8)
- CCL2 (C-C motif chemokine ligand 2)
- CCL5 (C-C motif chemokine ligand 5)
- CCR3 (C-C motif chemokine receptor 3)
- CD14 (CD14 molecule)
- CFTR (CF transmembrane conductance regulator)
- CHI3L1 (chitinase 3 like 1)
- CHRM3 (cholinergic receptor muscarinic 3)
- CHRNA3 (cholinergic receptor nicotinic alpha 3 subunit)
- COPD (Pulmonary disease, chronic obstructive, severe early-onset)
- CTLA4 (cytotoxic T-lymphocyte associated protein 4)
- CXCL1 (C-X-C motif chemokine ligand 1)
- CYSLTR1 (cysteinyl leukotriene receptor 1)
- DNAH9 (dynein axonemal heavy chain 9)
- ESR1 (estrogen receptor 1)
- FCER2 (Fc epsilon receptor II)
- FEV (FEV transcription factor, ETS family member)
- GSTK1 (glutathione S-transferase kappa 1)
- GSTP1 (glutathione S-transferase pi 1)
- HHIP (hedgehog interacting protein)
- HLA-DOA (major histocompatibility complex, class II, DO alpha)
- HLA-DRB1 (major histocompatibility complex, class II, DR beta 1)
- HLA-G (major histocompatibility complex, class I, G)
- HNMT (histamine N-methyltransferase)
- HPGDS (hematopoietic prostaglandin D synthase)
- ICAM1 (intercellular adhesion molecule 1)
- IGHE (immunoglobulin heavy constant epsilon)
- IL10 (interleukin 10)
- IL13 (interleukin 13)
- IL1RN (interleukin 1 receptor antagonist)
- IL4 (interleukin 4)
- IL4R (interleukin 4 receptor)
- IL5 (interleukin 5)
- IL9 (interleukin 9)
- IL9R (interleukin 9 receptor)
- IRF1 (interferon regulatory factor 1)
- ITGB3 (integrin subunit beta 3)
- KAT5 (lysine acetyltransferase 5)
- LINC01193 (long independently transcribed non-coding RNA 1193)
- LTA (lymphotoxin alpha)
- LTC4S (leukotriene C4 synthase)
- MS4A3 (membrane spanning 4-domains A3)
- NDUFA2 (NADH:ubiquinone oxidoreductase subunit A2)
- NGF (nerve growth factor)
- NPR3 (natriuretic peptide receptor 3)
- NPSR1 (neuropeptide S receptor 1)
- ORMDL3 (ORMDL sphingolipid biosynthesis regulator 3)
- PCDH1 (protocadherin 1)
- PDE4A (phosphodiesterase 4A)
- PLA2G4A (phospholipase A2 group IVA)
- PLF (Pulmonary function)
- PRH2 (proline rich protein HaeIII subfamily 2)
- PTGDR (prostaglandin D2 receptor)
- PTGER4 (prostaglandin E receptor 4)
- PTGS1 (prostaglandin-endoperoxide synthase 1)
- RBM45 (RNA binding motif protein 45)
- SCGB1A1 (secretoglobin family 1A member 1)
- SERPINA1 (serpin family A member 1)
- SERPINE1 (serpin family E member 1)
- SLCO6A1 (solute carrier organic anion transporter family member 6A1)
- SOD2 (superoxide dismutase 2)
- TAC1 (tachykinin precursor 1)
- TBX21 (T-box transcription factor 21)
- TLR4 (toll like receptor 4)
- TNF (tumor necrosis factor)
- TRPA1 (transient receptor potential cation channel subfamily A member 1)
- TRPV1 (transient receptor potential cation channel subfamily V member 1)
- UQCRC2 (ubiquinol-cytochrome c reductase core protein 2)
- VDR (vitamin D receptor)
- VEGFA (vascular endothelial growth factor A)
- VIP (vasoactive intestinal peptide)
